Compound: 5-cyclohexyl-1,3,4-oxadiazole-2-thiol
Species: Homo sapiens
Database: DSigDB
Evidence: ChEMBL activity

Targets (2):
- EHMT2 (euchromatic histone lysine methyltransferase 2): Potency 28183.8 nM
- KDM4A (lysine demethylase 4A): Potency 19952.6 nM
